Organism: Homo sapiens
Source: miEAA, GO Annotations indirect mature

microRNAs (195):
hsa-let-7a-2-3p, hsa-let-7b-5p, hsa-let-7g-3p, hsa-miR-103a-3p, hsa-miR-106a-5p, hsa-miR-106b-5p, hsa-miR-107, hsa-miR-1224-5p, hsa-miR-1229-5p, hsa-miR-1238-3p, hsa-miR-124-3p, hsa-miR-125b-5p, hsa-miR-1261, hsa-miR-1278, hsa-miR-1292-3p, hsa-miR-132-3p, hsa-miR-134-5p, hsa-miR-1471, hsa-miR-147a, hsa-miR-17-5p, hsa-miR-183-5p, hsa-miR-1910-3p, hsa-miR-1911-3p, hsa-miR-1913, hsa-miR-192-3p,
hsa-miR-192-5p, hsa-miR-194-5p, hsa-miR-197-5p, hsa-miR-199a-5p, hsa-miR-203a-3p, hsa-miR-203b-3p, hsa-miR-208a-5p, hsa-miR-208b-5p, hsa-miR-20a-3p, hsa-miR-20a-5p, hsa-miR-20b-5p, hsa-miR-212-3p, hsa-miR-218-5p, hsa-miR-223-5p, hsa-miR-24-3p, hsa-miR-2467-3p, hsa-miR-25-3p, hsa-miR-26b-5p, hsa-miR-297, hsa-miR-3118, hsa-miR-3132, hsa-miR-3140-3p, hsa-miR-3145-5p, hsa-miR-3150b-3p, hsa-miR-3160-3p,
hsa-miR-3163, hsa-miR-3191-5p, hsa-miR-3192-5p, hsa-miR-32-5p, hsa-miR-3201, hsa-miR-324-3p, hsa-miR-324-5p, hsa-miR-326, hsa-miR-330-5p, hsa-miR-331-3p, hsa-miR-335-5p, hsa-miR-338-3p, hsa-miR-338-5p, hsa-miR-34b-5p, hsa-miR-34c-5p, hsa-miR-3609, hsa-miR-3612, hsa-miR-363-3p, hsa-miR-367-3p, hsa-miR-3692-5p, hsa-miR-377-5p, hsa-miR-378j, hsa-miR-3915, hsa-miR-3973, hsa-miR-410-3p,
hsa-miR-4257, hsa-miR-4277, hsa-miR-4293, hsa-miR-431-5p, hsa-miR-4313, hsa-miR-4325, hsa-miR-4433b-3p, hsa-miR-4463, hsa-miR-4468, hsa-miR-4477a, hsa-miR-4487, hsa-miR-4514, hsa-miR-4517, hsa-miR-455-3p, hsa-miR-4645-5p, hsa-miR-4649-5p, hsa-miR-4673, hsa-miR-4689, hsa-miR-4691-5p, hsa-miR-4692, hsa-miR-4709-5p, hsa-miR-4711-3p, hsa-miR-4722-5p, hsa-miR-4731-5p, hsa-miR-4764-5p,
hsa-miR-4781-3p, hsa-miR-4782-5p, hsa-miR-4784, hsa-miR-4791, hsa-miR-4796-3p, hsa-miR-5002-3p, hsa-miR-5004-3p, hsa-miR-508-5p, hsa-miR-518c-5p, hsa-miR-5193, hsa-miR-519d-3p, hsa-miR-520g-3p, hsa-miR-520h, hsa-miR-526b-3p, hsa-miR-526b-5p, hsa-miR-541-3p, hsa-miR-548a-5p, hsa-miR-548ab, hsa-miR-548ad-5p, hsa-miR-548ae-5p, hsa-miR-548ah-5p, hsa-miR-548ak, hsa-miR-548am-5p, hsa-miR-548ap-5p, hsa-miR-548aq-5p,
hsa-miR-548ar-5p, hsa-miR-548as-5p, hsa-miR-548au-5p, hsa-miR-548ay-5p, hsa-miR-548az-5p, hsa-miR-548b-3p, hsa-miR-548b-5p, hsa-miR-548bb-5p, hsa-miR-548c-5p, hsa-miR-548d-5p, hsa-miR-548h-5p, hsa-miR-548i, hsa-miR-548j-5p, hsa-miR-548n, hsa-miR-548o-5p, hsa-miR-548t-5p, hsa-miR-548w, hsa-miR-548y, hsa-miR-556-5p, hsa-miR-558, hsa-miR-5583-3p, hsa-miR-5589-3p, hsa-miR-5589-5p, hsa-miR-559, hsa-miR-567,
hsa-miR-5683, hsa-miR-5706, hsa-miR-584-3p, hsa-miR-590-3p, hsa-miR-593-3p, hsa-miR-595, hsa-miR-6086, hsa-miR-6089, hsa-miR-6134, hsa-miR-6165, hsa-miR-627-3p, hsa-miR-6499-3p, hsa-miR-650, hsa-miR-6511a-5p, hsa-miR-6512-3p, hsa-miR-6516-5p, hsa-miR-654-5p, hsa-miR-660-3p, hsa-miR-670-3p, hsa-miR-6720-5p, hsa-miR-6729-5p, hsa-miR-6749-3p, hsa-miR-6753-5p, hsa-miR-6762-5p, hsa-miR-6764-3p,
hsa-miR-6792-3p, hsa-miR-6818-5p, hsa-miR-6824-3p, hsa-miR-6839-5p, hsa-miR-6845-5p, hsa-miR-6849-3p, hsa-miR-6858-5p, hsa-miR-6861-5p, hsa-miR-6867-5p, hsa-miR-6882-3p, hsa-miR-6887-3p, hsa-miR-7-5p, hsa-miR-7108-3p, hsa-miR-766-3p, hsa-miR-766-5p, hsa-miR-7703, hsa-miR-873-5p, hsa-miR-92a-3p, hsa-miR-92b-3p, hsa-miR-93-5p

microRNA set: patched binding (GO:0005113)
